Neutrophil nuclear clefts
Homo sapiens, Human Phenotype Ontology gene annotations

An abnormality of the nucleus of neutrophils, which presents as either a type I nuclear cleft, where the nuclear cleft may show a transition into a round/oval shape. The second type nuclear cleft, which runs perpendicular to the nuclear surface, and this type of cleft might be related to nuclear lobe formation.

Identifier: HP:0041043
Parent terms: is a Abnormality of neutrophil morphology in CSF

Genes with this phenotype in their diseases (1):
- CEBPE (CCAAT enhancer binding protein epsilon): specific granule deficiency 1 (OMIM:245480)
